abnormal brachiocephalic trunk morphology
Mus musculus, Mouse Genome Informatics, Mammalian Phenotype annotations of single-gene genotypes

any structural anomaly of the short first aortic arch branch which divides into the right subclavian artery and the right common carotid artery

Identifier: MP:0010663
Synonyms: abnormal brachiocephalic artery morphology; abnormal innominate artery morphology
Parent terms: is a abnormal systemic artery morphology
Child terms with annotated genes: absent brachiocephalic trunk (1); left sided brachiocephalic trunk (2)

Genes whose perturbation gives this phenotype (4):
- b2b370.1Clo: b2b370.1Clo/b2b370.1Clo
- b2b370Clo: b2b370Clo/b2b370Clo
- Chrd (chordin): Chrd<tm1Emdr>/Chrd<tm1Emdr> PMID:12810603
- Del(16Dgcr2-Hira)1Rak: Del(16Dgcr2-Hira)1Rak/+ PMID:11239417

Further genes annotated to more specific terms (3):
- Morc2a (microrchidia 2A)
- Prrc2b (proline-rich coiled-coil 2B)
- Setd5 (SET domain containing 5)
